Gene set: TG(18:0/14:0/20:3n6)
Species: Homo sapiens
Database: Harmonizome dataset HMDB Metabolites of Enzymes
Link: http://www.hmdb.ca/metabolites/HMDB44683
Set type: metabolite
Association: protein-metabolite associations by manual literature curation
Measurement: association by literature curation

Genes (34):
APOA1, APOA4, APOA5, APOB, APOC3, APOE, CD36, CEL, CES1, CETP, CPT1A, CPT1B, CPT2, DGAT1, DGAT2, LIPA, LIPC, LIPE, LIPF, LIPG, LPL, MGLL, MOGAT1, MOGAT2, MOGAT3,
MTTP, P4HB, PLB1, PNLIP, PNLIPRP1, PNLIPRP2, PNPLA3, PNPLA4, SLC27A1
